GO term: histone acetyltransferase complex
Species: Saccharomyces cerevisiae S288C
Database: Gene Ontology annotations
Description: A protein complex that possesses histone acetyltransferase activity.
Identifier: GO:0000123
Synonyms: histone acetylase complex
Parent terms: is a protein acetyltransferase complex; part of chromatin
Child terms with annotated genes: SAGA-type complex (22); H3 histone acetyltransferase complex (10); H4 histone acetyltransferase complex (17)
Aspect: cellular component
Evidence codes: IBA biological aspect of ancestor; IDA direct assay; IEA electronic annotation; IMP mutant phenotype; IPI physical interaction

Genes annotated directly (6):
- EAF3 (Eaf3p): part of, IDA PMID:11036083
- EAF6 (Eaf6p): part of, IEA
- GCN5 (histone acetyltransferase GCN5): part of, IBA
- HAT1 (histone acetyltransferase catalytic subunit HAT1): part of, IPI PMID:18373695; IDA PMID:8858151; IPI with HAT2 PMID:8858151; IDA PMID:9575221
- HAT2 (Hat2p): part of, IPI PMID:18373695; IDA PMID:8858151; IPI with HAT1 PMID:8858151; IDA PMID:9575221
- HIF1 (Hif1p): part of, IDA PMID:14761951; IMP PMID:14761951; IPI with HAT1 PMID:14761951; IDA PMID:15099519; 1 more

Further genes annotated to more specific terms (43):
- TAF6 (TATA-binding protein-associated factor TAF6)
- SUS1 (Sus1p)
- TRA1 (histone acetyltransferase TRA1)
- EAF1 (Eaf1p)
- VPS75 (Vps75p)
- ESA1 (NuA4 histone acetyltransferase complex catalytic subunit ESA1)
- TAF9 (chromatin modification protein)
- YAF9 (YEATS domain-containing protein YAF9)
- SGF73 (deubiquitination module subunit SGF73)
- SAS3 (histone acetyltransferase)
- SWD3 (Swd3p)
- AHC1 (Ahc1p)
- SPT8 (SAGA complex subunit SPT8)
- EAF7 (Eaf7p)
- SGF11 (SAGA histone acetyltransferase complex subunit SGF11)
- CHD1 (chromatin-remodeling ATPase CHD1)
- ADA2 (chromatin-binding transcription regulator ADA2)
- ACT1 (actin)
- AHC2 (Ahc2p)
- PDP3 (Pdp3p)
- NTO1 (Nto1p)
- TAF5 (chromatin modification protein)
- SAS2 (histone acetyltransferase)
- SGF29 (Sgf29p)
- TAF14 (TATA-binding protein-associated factor TAF14)
- EPL1 (Epl1p)
- EAF5 (Eaf5p)
- ASF1 (nucleosome assembly factor ASF1)
- SPT7 (SAGA histone acetyltransferase complex subunit SPT7)
- RTT109 (H3 histone acetyltransferase RTT109)
- YNG1 (Yng1p)
- HPA2 (histone acetyltransferase)
- UBP8 (ubiquitin-specific protease UBP8)
- ARP7 (Arp7p)
- SPT3 (transcriptional regulator SPT3)
- SWC4 (Swc4p)
- YNG2 (histone acetyltransferase YNG2)
- SPT20 (Spt20p)
- HFI1 (Hfi1p)
- TAF10 (Taf10p)
- TAF12 (Taf12p)
- ARP4 (Arp4p)
- NGG1 (histone acetyltransferase NGG1)
